Phenotype: Pancreatic hypoplasia
Organism: Homo sapiens
Source: Human Phenotype Ontology gene annotations
Hypoplasia of the pancreas.
Identifier: HP:0002594
Synonyms: Hypoplastic pancreas; Underdeveloped pancreas
Parent terms: is a Aplasia/Hypoplasia of the pancreas

Genes with this phenotype in their diseases (25):
- ABCC8 (ATP binding cassette subfamily C member 8): MODY (ORPHA:552, very rare); Isolated permanent neonatal diabetes mellitus (ORPHA:99885, occasional)
- APPL1 (adaptor protein, phosphotyrosine interacting with PH domain and leucine zipper 1): MODY (ORPHA:552, very rare)
- BLK (BLK proto-oncogene, Src family tyrosine kinase): MODY (ORPHA:552, very rare)
- CEL (carboxyl ester lipase): MODY (ORPHA:552, very rare)
- DNAJC21 (DnaJ heat shock protein family (Hsp40) member C21): Shwachman-Diamond syndrome (ORPHA:811, frequent)
- EFL1 (elongation factor like GTPase 1): Shwachman-Diamond syndrome (ORPHA:811, frequent)
- FOCAD (focadhesin): liver disease, severe congenital (OMIM:619991, 1/14)
- GATA6 (GATA binding protein 6): heart defects, congenital, and other congenital anomalies (OMIM:600001); Pancreatic hypoplasia-diabetes-congenital heart disease syndrome (ORPHA:2255, frequent)
- GCK (glucokinase): MODY (ORPHA:552, very rare); Isolated permanent neonatal diabetes mellitus (ORPHA:99885, occasional)
- GLIS3 (GLIS family zinc finger 3): neonatal diabetes mellitus with congenital hypothyroidism (OMIM:610199, occasional)
- HNF1A (HNF1 homeobox A): MODY (ORPHA:552, very rare)
- HNF1B (HNF1 homeobox B): renal cysts and diabetes syndrome (OMIM:137920, 5/6)
- HNF4A (hepatocyte nuclear factor 4 alpha): MODY (ORPHA:552, very rare)
- INS (insulin): MODY (ORPHA:552, very rare); Isolated permanent neonatal diabetes mellitus (ORPHA:99885, occasional)
- KCNJ11 (potassium inwardly rectifying channel subfamily J member 11): MODY (ORPHA:552, very rare); Isolated permanent neonatal diabetes mellitus (ORPHA:99885, occasional)
- KLF11 (KLF transcription factor 11): MODY (ORPHA:552, very rare)
- NEUROD1 (neuronal differentiation 1): MODY (ORPHA:552, very rare)
- PAX4 (paired box 4): MODY (ORPHA:552, very rare)
- PDX1: MODY (ORPHA:552, very rare); pancreatic agenesis 1 (OMIM:260370, 1/1); Isolated permanent neonatal diabetes mellitus (ORPHA:99885, occasional)
- PTF1A (pancreas associated transcription factor 1a): pancreatic agenesis 2 (OMIM:615935, 5/9); permanent neonatal diabetes mellitus-pancreatic and cerebellar agenesis syndrome (OMIM:609069)
- RFX6 (regulatory factor X6): hypoplastic pancreas-intestinal atresia-hypoplastic gallbalder syndrome (OMIM:615710, 2/10)
- SBDS (SBDS ribosome maturation factor): Shwachman-Diamond syndrome (ORPHA:811, frequent)
- SLC29A3 (solute carrier family 29 member 3): H syndrome (OMIM:602782, very rare)
- SPOUT1 (SPOUT domain containing methyltransferase 1): neurodevelopmental disorder with poor growth, seizures, and brain abnormalities (OMIM:621154, 1/1)
- STAT3 (signal transducer and activator of transcription 3): Isolated permanent neonatal diabetes mellitus (ORPHA:99885, occasional)
